Organism: Drosophila melanogaster
Source: FlyEnrichr library GO Molecular Function 2018
Set type: genes annotated to a Gene Ontology molecular function

Genes (13):
- CtsK1 (Cathepsin K1)
- Ance-3 (Ance-3)
- Ance (Angiotensin converting enzyme)
- Ance-4 (Ance-4)
- Ance-5 (Ance-5)
- TppII (Tripeptidyl-peptidase II)
- CG46339 (uncharacterized protein)
- CG13423 (uncharacterized protein)
- CG1440 (uncharacterized protein)
- svr (silver)
- Acer (Angiotensin-converting enzyme-related)
- Dip-B (Dipeptidase B)
- Ance-2 (Ance-2)

Gene set: exopeptidase activity (GO:0008238)
